Cell type: Mait-like cells, Multiple tissues
Species: Mus musculus
Database: singleCellBase
Papers: Neutrophils Driving Unconventional T Cells Mediate Resistance against Murine Sarcomas and Selected Human Tumors
Tissue: Multiple tissues

Markers, PMID 31257026 (6):
- Cxcr6 (C-X-C motif chemokine receptor 6)
- Icos (inducible T cell co-stimulator)
- ll17a
- Rorc (RAR-related orphan receptor gamma)
- Tmem176a (transmembrane protein 176A)
- Zbtb16 (zinc finger and BTB domain containing 16)
